Compound: HYDRASTININE HYDROCHLORIDE
Species: Homo sapiens
Database: Probes & Drugs

Targets (11):
- ALDH1A1 (aldehyde dehydrogenase 1 family member A1): biochemical pActivity 4.55
- CASP1 (caspase 1): biochemical pActivity 4.9
- CASP7 (caspase 7): biochemical pActivity 4.9
- CYP2D6 (cytochrome P450 family 2 subfamily D member 6 (gene/pseudogene)): biochemical pActivity 4.8
- GLA (galactosidase alpha): biochemical pActivity 4.4
- HPGD (15-hydroxyprostaglandin dehydrogenase): biochemical pActivity 4.55
- HSD17B10 (hydroxysteroid 17-beta dehydrogenase 10): biochemical pActivity 4.45
- KDM4E (lysine demethylase 4E): biochemical pActivity 4.8
- KMT2A (lysine methyltransferase 2A): biochemical pActivity 4.4
- MAPT (microtubule associated protein tau): biochemical pActivity 5.55
- MEN1 (menin 1): biochemical pActivity 4.4
